Organism: Homo sapiens
Source: miEAA, miRWalk GO mature

microRNAs (19):
- hsa-let-7b-5p
- hsa-let-7e-5p
- hsa-miR-1260b
- hsa-miR-148b-3p
- hsa-miR-181a-5p
- hsa-miR-19b-3p
- hsa-miR-221-3p
- hsa-miR-26a-5p
- hsa-miR-26b-5p
- hsa-miR-335-5p
- hsa-miR-484
- hsa-miR-590-3p
- hsa-miR-615-3p
- hsa-miR-628-3p
- hsa-miR-7-5p
- hsa-miR-877-3p
- hsa-miR-877-5p
- hsa-miR-92a-3p
- hsa-miR-940

microRNA set: GO0060059 embryonic retina morphogenesis in camera type eye
